somatic diversification of immunoglobulins involved in immune response
Mus musculus, Gene Ontology annotations

The somatic process that results in the generation of sequence diversity of immunoglobulins after induction, and contributes to an immune response.

Identifier: GO:0002208
Parent terms: is a somatic diversification of immunoglobulins; part of immunoglobulin production involved in immunoglobulin-mediated immune response
Child terms with annotated genes: somatic recombination of immunoglobulin genes involved in immune response (23)
Aspect: biological process
Evidence codes: NAS non-traceable author statement

Genes annotated directly (4):
- Shld3 (shieldin complex subunit 3): involved in, NAS PMID:29656893
- Shld1 (shieldin complex subunit 1): involved in, NAS PMID:29656893
- Mad2l2 (MAD2 mitotic arrest deficient-like 2): involved in, NAS PMID:29656893
- Shld2 (shieldin complex subunit 2): involved in, NAS PMID:29656893

Complexes and other annotated entities (1):
- Shieldin complex: involved in, NAS PMID:29656893

Further genes annotated to more specific terms (23):
- Aicda (activation-induced cytidine deaminase)
- Batf (basic leucine zipper transcription factor, ATF-like)
- Ccr6 (C-C motif chemokine receptor 6)
- Cd40lg (CD40 ligand)
- Ercc1 (excision repair cross-complementing rodent repair deficiency, complementation group 1)
- Exo1 (exonuclease 1)
- Exosc3 (exosome component 3)
- Exosc6 (exosome component 6)
- Hspd1 (heat shock protein 1 (chaperonin))
- Icosl (icos ligand)
- Lig4 (ligase IV, DNA, ATP-dependent)
- Mlh1 (mutL homolog 1)
- Msh2 (mutS homolog 2)
- Msh6 (mutS homolog 6)
- Nbn (nibrin)
- Nfkbiz (nuclear factor of kappa light polypeptide gene enhancer in B cells inhibitor, zeta)
- Pcyt1a (phosphate cytidylyltransferase 1, choline, alpha isoform)
- Rnf168 (ring finger protein 168)
- Rnf8 (ring finger protein 8)
- Sanbr (SANT and BTB domain regulator of CSR)
- Swap70 (SWA-70 protein)
- Ung (uracil DNA glycosylase)
- Xrcc4 (X-ray repair complementing 4)
